neuron differentiation (GO:0030182)
Drosophila melanogaster, FlyEnrichr library GO Biological Process GeneRIF

Set type: genes linked to the term through PubMed papers that mention both

Genes (15):
- mir-980 (mir-980 stem loop)
- alphaTub84B (alpha-Tubulin at 84B)
- gukh (GUK-holder)
- dpp (decapentaplegic)
- pon (partner of numb)
- dlg1 (discs large 1)
- tkv (thickveins)
- numb (numb)
- Nlg4 (Neuroligin 4)
- aPKC (atypical protein kinase C)
- wg (wingless)
- chinmo (Chronologically inappropriate morphogenesis)
- barc (barricade)
- EcR (Ecdysone receptor)
- Rbfox1 (RNA-binding Fox protein 1)
